GO term: oxidoreductase activity, acting on single donors with incorporation of molecular oxygen, incorporation of two atoms of oxygen
Species: Candida parapsilosis CDC317
Database: Gene Ontology annotations
Description: Catalysis of an oxidation-reduction (redox) reaction in which hydrogen or electrons are transferred from one donor, and two oxygen atoms is incorporated into a donor.
Identifier: GO:0016702
Parent terms: is a oxidoreductase activity, acting on single donors with incorporation of molecular oxygen; is a dioxygenase activity
Child terms with annotated genes: 4-hydroxyphenylpyruvate dioxygenase activity (1); acireductone dioxygenase [iron(II)-requiring] activity (1); catechol 1,2-dioxygenase activity (1)
Aspect: molecular function
Evidence codes: IEA electronic annotation

Genes annotated directly (2):
- CDG1 (Cdg1p): enables, IEA
- HDX1: enables, IEA

Further genes annotated to more specific terms (2):
- CPAR2_104630 (uncharacterized protein)
- CPAR2_209190 (acireductone dioxygenase (Ni2+-requiring))
